# Pura (purine rich element binding protein A)

Organism: Mus musculus
Source: TFLink, small- and large-scale evidence

Targets (2):
Mbp, E2f1
